GO term: L-aspartate biosynthetic process
Species: Escherichia coli K-12
Database: Gene Ontology annotations
Description: The chemical reactions and pathways resulting in the formation of aspartate, the anion derived from aspartic acid, 2-aminobutanedioic acid.
Identifier: GO:0006532
Synonyms: aspartate anabolism; aspartate biosynthesis; aspartate formation; aspartate synthesis
Parent terms: is a aspartate metabolic process; is a aspartate family amino acid biosynthetic process; is a dicarboxylic acid biosynthetic process
Aspect: biological process
Evidence codes: IBA biological aspect of ancestor; IGI genetic interaction

Genes annotated directly (2):
- ilvE (branched-chain-amino-acid aminotransferase): acts upstream of or within, IGI with aspC, tyrB PMID:15983 | involved in, IBA
- tyrB (tyrosine aminotransferase): acts upstream of or within, IGI with aspC, ilvE PMID:15983
